Organism: Mus musculus
Source: DIANA-TarBase v9

Targets supported by HITS-CLIP (2):
Dip2b, Syngr2

microRNA: mmu-miR-6355
